Organism: Bos taurus
Source: Gene Ontology annotations
Aspect: molecular function
Evidence codes: IEA electronic annotation

Genes annotated directly (1):
- SCN5A (sodium voltage-gated channel alpha subunit 5): enables, IEA

GO term: voltage-gated sodium channel activity involved in AV node cell action potential
Enables the transmembrane transfer of a sodium ion by a voltage-gated channel through the plasma membrane of an AV node cardiac muscle cell contributing to the depolarization phase of an action potential. A voltage-gated channel is a channel whose open state is dependent on the voltage across the membrane in which it is embedded.
Identifier: GO:0086060
Synonyms: voltage-gated sodium channel activity involved in atrioventricular node cardiac muscle cell action potential; voltage-gated sodium channel activity involved in AV node cardiac muscle cell action potential
Parent terms: is a voltage-gated sodium channel activity involved in cardiac muscle cell action potential
